Organism: Rattus norvegicus
Source: Rat Genome Database Pathway Ontology annotations
Evidence codes: ISO sequence orthology

Genes annotated directly: ISO from SMPDB (37):
Atad1 Nudt5 Aprt Ppat Pfas Adsl Gucy1b1 Prps1l1 Gart Rrm2 Hprt1 Gda Nudt2 Nt5c2 Ak1 Adss2 Pnp Gmpr Entpd5 Entpd8 Atic Rrm1 Impdh1 Adcy10 Txn1
Guk1 Paics Dguok Pde4d Itpa Pde10a Ampd1 Ada Gucy1a2 Nme6 Xdh Gmps

Pathway: adenylosuccinate lyase deficiency pathway
An autosomal recessive condition resulting from alteration in the de novo purine biosynthetic pathway.
Identifier: PW:0002276
Parent terms: is a inborn error of purine-pyrimidine metabolism pathway
